Organism: Homo sapiens
Source: Gene Ontology annotations
Aspect: biological process
Evidence codes: IDA direct assay; IMP mutant phenotype

Genes annotated directly (1):
- SLC30A10 (solute carrier family 30 member 10): involved in, IDA PMID:25319704; IMP PMID:27307044; IDA PMID:30755481

Complexes and other annotated entities (1):
- ZNT10 calcium-coupled manganese antiporter homodimer: involved in, IDA PMID:30755481

GO term: manganese ion export across plasma membrane
The directed movement of manganese ions from inside of a cell, across the plasma membrane and into the extracellular region.
Identifier: GO:0140048
Synonyms: manganese ion export from cell
Parent terms: is a manganese ion transmembrane transport; is a export across plasma membrane
